# hypopituitarism

Organism: Danio rerio
Source: Alliance of Genome Resources disease annotations
Evidence codes: IEA electronic annotation

A pituitary gland disease characterized by the decreased secretion of one or more of the eight hormones normally produced by the pituitary gland.

Associated genes (6):
- eif2s3 (eukaryotic translation initiation factor 2 subunit gamma): implicated via orthology, IEA based on GCD11 (Sce)
- hesx1 (HESX homeobox 1): implicated via orthology, IEA based on Hesx1 (Mmu)
- lhx3 (LIM homeobox 3): implicated via orthology, IEA based on Lhx3 (Mmu)
- mthfr (methylenetetrahydrofolate reductase (NAD(P)H)): implicated via orthology, IEA based on MTHFR (Hsa)
- prop1 (PROP paired-like homeobox 1): implicated via orthology, IEA based on PROP1 (Hsa), Prop1 (Mmu)
- smpd3 (sphingomyelin phosphodiesterase 3): implicated via orthology, IEA based on Smpd3 (Mmu)

Further genes annotated to more specific terms (31):
ghra, smtlb, btk, gh1, ghsra, tg, ghrh, pou1f1, hid1a, spag17, lhx4, sox3, ghrhrb, robo1, ghrb, ndnl2, cyfip1, dna2, sox1b, otx2b, rnpc3, tbx19, gli2b, igfals, hid1b,
gli2a, ghsrb, smtla, ghrhra, sox1a, ghrhrl

Identifier: DOID:9406
Synonyms: adenohypophyseal hyposecretion; anterior pituitary hyposecretion syndrome; pituitary hormone deficiency; pituitary hypofunction; pituitary insufficiency
Parent terms: is a pituitary gland disease
Child terms with annotated genes: isolated growth hormone deficiency (18); developmental and epileptic encephalopathy 105 (2); adrenocorticotropic hormone deficiency (1); Culler-Jones syndrome (2); holoprosencephaly 9 (2); Schaaf-Yang syndrome (2); combined pituitary hormone deficiency (10)
